Organism: Homo sapiens
Source: Rat Genome Database disease ontology annotations
Evidence codes: EXP inferred from experiment; IAGP association of genotype and phenotype

Genes annotated directly (40):
- COL1A2 (collagen type I alpha 2 chain): IAGP from ClinVar PMID:17078022
- LRPPRC (leucine rich pentatricopeptide repeat containing): IAGP from ClinVar PMID:25741868
- KLHL17 (kelch like family member 17): IAGP from ClinVar PMID:32641753
- KCNQ2 (potassium voltage-gated channel subfamily Q member 2): IAGP from ClinVar PMID:12742592
- POGZ (pogo transposable element derived with ZNF domain): IAGP from ClinVar PMID:25741868
- LMNA (lamin A/C): IAGP from ClinVar PMID:10080180
- EFL1 (elongation factor like GTPase 1): IAGP from ClinVar PMID:25741868
- ARSB (arylsulfatase B): IAGP from ClinVar PMID:10923267
- LTBP3 (latent transforming growth factor beta binding protein 3): EXP from CTD PMID:11790802
- DLG4 (discs large MAGUK scaffold protein 4): IAGP from ClinVar PMID:25741868
- HNRNPK (heterogeneous nuclear ribonucleoprotein K): IAGP from ClinVar PMID:25741868
- MTFMT (mitochondrial methionyl-tRNA formyltransferase): IAGP from ClinVar PMID:22499348
- SIN3A (SIN3 transcription regulator family member A): IAGP from ClinVar PMID:25741868
- SNAPC4 (small nuclear RNA activating complex polypeptide 4): IAGP from ClinVar PMID:36965478
- CREBBP (CREB binding lysine acetyltransferase): IAGP from ClinVar PMID:25741868
- FBN1 (fibrillin 1): IAGP from ClinVar; IAGP from ClinVar PMID:17576681
- GLI3 (GLI family zinc finger 3): IAGP from ClinVar PMID:20672375
- HIBCH (3-hydroxyisobutyryl-CoA hydrolase): IAGP from ClinVar; IAGP from ClinVar PMID:17160907
- GRIA3 (glutamate ionotropic receptor AMPA type subunit 3): IAGP from ClinVar PMID:29016847
- SLC26A2 (solute carrier family 26 member 2): EXP from CTD PMID:18925670
- DMD (dystrophin): IAGP from ClinVar PMID:11524473
- EXTL3 (exostosin like glycosyltransferase 3): IAGP from ClinVar PMID:25741868
- PARP1 (poly(ADP-ribose) polymerase 1): EXP from CTD PMID:20561897
- CTSA (cathepsin A): IAGP from ClinVar PMID:10333491; IAGP from ClinVar PMID:10944848
- ELP1 (elongator acetyltransferase complex subunit 1): IAGP PMID:11097445
- PLOD1 (procollagen-lysine,2-oxoglutarate 5-dioxygenase 1): EXP from CTD PMID:15666309
- TRPV4 (transient receptor potential cation channel subfamily V member 4): IAGP from ClinVar PMID:15152081
- DENND5B (DENN domain containing 5B): IAGP from ClinVar PMID:25741868
- SLC39A13 (solute carrier family 39 member 13): EXP from CTD PMID:18985159
- GNAS (GNAS complex locus): IAGP from ClinVar PMID:25741868
- CNTNAP2 (contactin associated protein 2): IAGP from ClinVar PMID:19896112
- RPS6KA3 (ribosomal protein S6 kinase A3): IAGP from ClinVar PMID:25741868
- ASPM (assembly factor for spindle microtubules): IAGP from ClinVar PMID:25741868
- CHRNG (cholinergic receptor nicotinic gamma subunit): IAGP from ClinVar PMID:16826520
- XYLT2 (xylosyltransferase 2): IAGP from ClinVar PMID:26027496
- SALL1 (spalt like transcription factor 1): IAGP from ClinVar PMID:28492532
- GALNS (galactosamine (N-acetyl)-6-sulfatase): IAGP from ClinVar PMID:10814710; IAGP from ClinVar PMID:15235041
- KMT2E (lysine methyltransferase 2E (inactive)): IAGP from ClinVar PMID:25741868
- ALKBH8 (alkB homolog 8, tRNA methyltransferase): IAGP from ClinVar PMID:25741868
- ARF3 (ARF GTPase 3): IAGP from ClinVar PMID:25741868

Genes annotated directly: IAGP from ClinVar (5):
NPR2, NSD2, PUF60, SMC1A, TRRAP

Further genes annotated to more specific terms (37):
- ARID1A (AT-rich interaction domain 1A)
- HOXC10 (homeobox C10)
- PDZD4 (PDZ domain containing 4)
- FKBP14 (FKBP prolyl isomerase 14)
- SLC22A5 (solute carrier family 22 member 5)
- ADAR (adenosine deaminase RNA specific)
- HOXD10 (homeobox D10)
- SGSH (N-sulfoglucosamine sulfohydrolase)
- H1-4 (H1.4 linker histone, cluster member)
- TGFBR1 (transforming growth factor beta receptor 1)
- MYT1L (myelin transcription factor 1 like)
- EFEMP1 (EGF-like fibulin extracellular matrix protein 1)
- AP4S1 (adaptor related protein complex 4 subunit sigma 1)
- CDK13 (cyclin dependent kinase 13)
- L1CAM (L1 cell adhesion molecule)
- DEAF1 (DEAF1 transcription factor)
- FBN2 (fibrillin 2)
- SRD5A3 (steroid 5 alpha-reductase 3)
- NBAS (NBAS subunit of NRZ tethering complex)
- TGFBR2 (transforming growth factor beta receptor 2)
- CLEC3B (C-type lectin domain family 3 member B)
- GPD1 (glycerol-3-phosphate dehydrogenase 1)
- ATP1A3 (ATPase Na+/K+ transporting subunit alpha 3)
- SOS1 (SOS Ras/Rac guanine nucleotide exchange factor 1)
- VPS13B (vacuolar protein sorting 13 homolog B)
- PIEZO2 (piezo type mechanosensitive ion channel component 2)
- ACTB (actin beta)
- HOXD11 (homeobox D11)
- HOXA11 (homeobox A11)
- DYSF (dysferlin)
- ERCC6 (ERCC excision repair 6, chromatin remodeling factor)
- CACNA1C (calcium voltage-gated channel subunit alpha1 C)
- PGAP3 (post-GPI attachment to proteins phospholipase 3)
- LAMA2 (laminin subunit alpha 2)
- ARVCF (ARVCF delta catenin family member)
- MED13L (mediator complex subunit 13L)
- NFIX (nuclear factor I X)

Disease: kyphosis
A bone structure disease that has material basis in an abnormal curvature located in vertebral column.
Identifier: DOID:4667
Synonyms: kyphoses; kyphosis deformity of spine
Parent terms: is a Spinal Curvatures
Child terms with annotated genes: Kahrizi syndrome (1); parastremmatic dwarfism (1); Scheuermann's disease (3); Kyphoscoliosis (37)
